# Esomeprazole Metabolism Pathway

Organism: Mus musculus
Source: PathWhiz, Enrichment Map gene sets
Note: members projected from human orthologs

Genes (2):
Atp4a, Atp4b

Identifier: PW000588
